# Fanconi renotubular syndrome 1

Organism: Rattus norvegicus
Source: Rat Genome Database disease ontology annotations
Evidence codes: ISO sequence orthology

A Fanconi syndrome that has material basis in heterozygous mutation in the GATM gene on chromosome 15q21.

Genes annotated directly (2):
- Ehhadh (enoyl-CoA hydratase and 3-hydroxyacyl CoA dehydrogenase): ISO from ClinVar PMID:25741868
- Gatm (glycine amidinotransferase): ISO from OMIM; ISO from ClinVar PMID:25741868

Identifier: DOID:0080757
Synonyms: FRTS1
Parent terms: is a autosomal dominant disease; is a Fanconi syndrome
